Organism: Mus musculus
Source: MouseCyc, ConsensusPathDB

Genes (7):
- Hpd (4-hydroxyphenylpyruvic acid dioxygenase)
- Hgd (homogentisate 1, 2-dioxygenase)
- Gstz1 (glutathione transferase zeta 1 (maleylacetoacetate isomerase))
- Fah (fumarylacetoacetate hydrolase)
- Fahd1 (fumarylacetoacetate hydrolase domain containing 1)
- Fahd2a (fumarylacetoacetate hydrolase domain containing 2A)
- Tat (tyrosine aminotransferase)

Pathway: tyrosine degradation I
